Organism: Homo sapiens
Source: Comparative Toxicogenomics Database

Marker or mechanism genes (4):
- ALOX5 (arachidonate 5-lipoxygenase): PMID 18927292
- APC (APC regulator of Wnt signaling pathway): PMID 23852423
- ILK (integrin linked kinase): PMID 11593435
- TRPM7 (transient receptor potential cation channel subfamily M member 7): PMID 17823441

Disease: Colonic Polyps
Identifier: MESH:D003111
